GO term: selenide, water dikinase activity
Species: Dictyostelium discoideum
Database: Gene Ontology annotations
Description: Catalysis of the reaction: ATP + H2O + hydrogen selenide = AMP + 3 H+ + phosphate + selenophosphorate.
Identifier: GO:0004756
Synonyms: selenophosphate synthase activity
Parent terms: is a kinase activity; is a phosphotransferase activity, paired acceptors
Aspect: molecular function
Evidence codes: IBA biological aspect of ancestor; IEA electronic annotation; ISS sequence or structural similarity

Genes annotated directly (1):
- selD (selenide water dikinase): enables, IEA; ISS; IBA
